microRNA set: CDK11A
Species: Homo sapiens
Database: miEAA, NPInter mature

microRNAs (1):
- hsa-miR-877-3p
